Gene set: Lymphoblastoid BTO:0000773 X126.126 HM28.GM12878
Species: Homo sapiens
Database: Enrichr library ProteomicsDB 2020
Set type: proteins with high abundance in a cell line or tissue by mass spectrometry
Resource: https://www.proteomicsdb.org/

Genes (643):
AACS, AARS2, ABCB7, ABCC4, ABHD12, ABR, ACADS, ACOT9, ACSS1, ACTR10, ACTR1A, ACTR5, ADAT1, AFDN, AFG2B, AGL, AHDC1, AK6, AKAP8, AKR7A2, ALG5, ANAPC5, ANKRD17, AP1G1, AP1M1,
AP1S2, AP2M1, AP3B1, APBB1IP, APH1A, APOBEC3F, APOBEC3G, APTX, ARCN1, ARF6, ARHGAP15, ARHGAP39, ARHGAP9, ARHGEF12, ARHGEF7, ARIH2, ARL2, ARL3, ARL8A, ARMC6, ASCC1, ASH1L, ASMTL, ATG2B, ATG3,
ATPAF1, ATR, AURKAIP1, B3GALT6, BAG6, BAK1, BAP18, BARD1, BAX, BCKDHB, BCL2L1, BCOR, BCS1L, BET1L, BLNK, BLOC1S3, BNIP1, BTAF1, BUD13, C19orf47, C1GALT1, C1orf167, C3orf22, CAB39, CAMK4,
CAMKK2, CARM1, CASP7, CASZ1, CBFA2T2, CBLL1, CCDC12, CCM2, CDC23, CDC73, CDK11B, CDK13, CDK2, CDK5, CDK5RAP3, CDK7, CENPV, CEP170, CEP44, CEPT1, CETN3, CHD8, CHMP4A, CHMP5, CHSY1,
CLASP1, CLIC6, CLN6, CLPTM1, CLPTM1L, CNTNAP1, COG2, COG5, COPG2, COPS5, COPS7A, COQ5, COX15, COX18, COX7A2L, CPSF3, CPSF7, CR2, CRYL1, CSNK1A1, CSPP1, CTH, CTTNBP2NL, CWC15, CXorf38,
CYTIP, DBR1, DBT, DCTN3, DCUN1D5, DDRGK1, DDX28, DDX3Y, DDX41, DDX42, DDX51, DDX54, DDX55, DIMT1, DMAP1, DNAJC11, DNAJC3, DNAJC9, DNMBP, DNTTIP1, DOCK10, DPM1, DR1, DUS2, DUS3L,
DYNC1LI1, EAF1, EED, EEF1E1, EGLN1, EIF2A, EIF2AK3, EIF4G1, EIF4G3, ELP2, EMC1, EMC3, EML2, EPC1, EPS15, EPS15L1, ERCC4, EVI5, EXOSC10, EXOSC2, F10, FAAP100, FAM111A, FAM114A2, FAM184A,
FAM91A1, FANCI, FBXO11, FBXO6, FCER1G, FHIT, FNTA, FOCAD, FRG1, FRMD4A, FUNDC2, FYTTD1, GALK1, GAR1, GCC1, GEMIN5, GEMIN6, GET4, GFM1, GIMAP2, GINS2, GLE1, GLMN, GLUD1, GMIP,
GNL2, GNL3L, GOLIM4, GOLPH3, GOLPH3L, GOSR1, GPAT4, GPATCH4, GPR107, GRK2, GTF2IRD1, GTPBP6, GZF1, HAUS4, HAX1, HDAC3, HDHD2, HEATR1, HERPUD1, HIF1AN, HLA-DPA1, HLA-DRB4, HLA-E, HOMER2, HOOK1,
HPS6, HPX, HSDL2, HTT, IFIH1, IGHA2, IGHD, IGKV1-6, IGLL5, IKZF2, IL2RG, IMP3, IMP4, INIP, INTS4, INTS5, IPCEF1, IPO9, IQSEC1, IRAK4, ISG20, ITGA4, ITGB8, JCHAIN, KDM4B,
KDM5A, KDM6A, KIAA2013, KIFC1, KLC1, KLHL34, KPNA4, KYAT3, LAGE3, LAMTOR2, LARP1, LARP6, LATS1, LCMT1, LIG1, LIME1, LIX1L, LMBRD2, LMTK2, LNPEP, LOXHD1, LRRC40, LRRC47, LTV1, LYST,
MAD1L1, MALT1, MAN2B1, MANSC1, MAPKAPK5, MBD1, MBOAT7, MCAT, MCCC2, MCEE, MED23, MED30, MEF2C, METTL17, METTL8, MIMS1, MLYCD, MNAT1, MOGS, MPHOSPH6, MRI1, MRPL15, MRPL22, MRPL27, MRPL34,
MRPL39, MRPL40, MRPL41, MRPL43, MRPL46, MRPL47, MRPL49, MRPL54, MRPL58, MRPL9, MRPS12, MRPS15, MRPS16, MRPS18C, MRPS27, MRPS28, MRPS33, MRPS5, MRRF, MSTO1, MT-CYB, MT-ND2, MTA1, MTA2, MTFP1,
MTFR1, MTHFD1L, MTHFS, MTMR14, MVD, MYBBP1A, MYCBP2, MYD88, MYO9B, MYOC, NAA30, NAA50, NAGA, NAPG, NCOA3, NCOR1, NDC1, NDEL1, NDUFA10, NDUFA11, NDUFA12, NDUFA2, NDUFA9, NDUFAF1, NDUFB3,
NDUFV1, NEDD9, NELFE, NEMF, NFKBIA, NFYC, NIFK, NIP7, NKRF, NOAZFP, NOC4L, NOL6, NOL7, NOP14, NOPCHAP1, NOVA2, NPRL3, NRDC, NRF1, NSA2, NT5C2, NUBPL, NUDT1, NUDT18, NUDT2,
NUFIP2, NUP107, NUP153, NUP188, NUP205, NUP210, NUP62, NUP93, NXF1, OGFR, ORC2, OSGEPL1, OXSM, PAG1, PAK1IP1, PALS2, PANK4, PARG, PARL, PARP10, PARP12, PASK, PATL1, PAX5, PAXIP1,
PDCD10, PDK1, PDS5B, PDXP, PES1, PEX14, PEX3, PGAM5, PHACTR4, PHF12, PHF21A, PIGU, PIK3C3, PIP4K2B, PITHD1, PITRM1, PKN1, PLCH1, PLEKHA2, PLSCR3, PLXNA2, PMPCA, PNO1, PNPLA4, POLD1,
POLD4, POLDIP2, POLI, POLR1E, POLR2E, POLR2G, POLR2L, POLR3A, POMP, PPHLN1, PPID, PPIF, PPIH, PPP1R2, PPP2R2D, PPP2R5A, PPP3CC, PPP5C, PRIM1, PRKAR1B, PRKCD, PRMT2IP, PRPF4, PRPF8, PSD4,
PSMD10, PSMD13, PSMG1, PTCD3, PTDSS1, PTK2B, PTP4A2, PTPN11, PTRHD1, RAB38, RAB4A, RAB9A, RBM12, RBM28, RBM42, RBM7, RDH14, REST, RETSAT, RFC5, RFT1, RGL2, RIGI, RIOK1, RIOK2,
RMND1, RNASEH2B, RNASEH2C, RNF40, RPA1, RPL7L1, RPRD1B, RPS6KA4, RRP8, SAMD1, SASS6, SCAMP1, SDAD1, SEC16A, SEC23IP, SEC24A, SEC24D, SEC31A, SELENOK, SEMA4D, SENP1, SENP3, SENP6, SFSWAP, SFXN2,
SH3BP1, SIK2, SIL1, SIPA1L1, SIT1, SLC25A12, SLC25A19, SLC2A5, SLC35B2, SLC38A5, SLC61A1, SMAP2, SMC1A, SMC1B, SMC3, SMG7, SMPD4, SMYD5, SNRNP70, SNRPA1, SNX11, SNX14, SNX15, SNX29, SPAG7,
SPOUT1, SPTLC1, SREBF2, SRP68, SRP72, SRR, SSNA1, STAM2, STARD13, STARD9, STAT3, STAT5A, STAU1, STK33, STK4, STT3A, SUCLG1, SUPT4H1, SYNRG, TADA3, TAF12, TAGLN3, TAMM41, TAP1, TAPBPL,
TBC1D2B, TBX3, TDRKH, TFDP1, TFIP11, THEMIS2, THNSL1, THOC6, THOP1, TIA1, TIAL1, TLK2, TLR7, TM7SF2, TM9SF2, TMC7, TMCC3, TMED8, TMEM167B, TMEM230, TMUB1, TMX2, TNRC18, TNRC6C, TOMM5,
TP53BP2, TPCN1, TRAFD1, TRERF1, TRIM11, TRIM32, TRMT6, TRMT61B, TSG101, TTC21B, TUBGCP2, TUT1, TXNRD2, UBE2D1, UBE2E1, UBE2R2, UBE3C, UBLCP1, UBXN7, UGGT1, UHRF2, UNC119, UPF3B, URB1, URB2,
URI1, USP10, USP25, USP36, USP39, USP40, USP5, UTP15, UTP6, UXT, VARS2, VPS16, VPS33B, VPS36, VPS45, VPS53, VRK1, VRK2, VTI1A, WASF2, WDR18, WDR24, WDR26, WDR33, WDR5,
WDR54, WDR7, XIAP, XRCC4, YARS2, YKT6, ZBTB2, ZC3H11A, ZC3H12D, ZC3HAV1, ZCCHC7, ZHX2, ZMPSTE24, ZNF207, ZNF891, ZPR1, ZW10, ZZEF1
